Organism: Mus musculus
Source: Gene Ontology annotations
Aspect: biological process
Evidence codes: IEA electronic annotation; ISO sequence orthology

Genes annotated directly (2):
- Ace2 (angiotensin converting enzyme 2): involved in, IEA; ISO
- Cltrn (collectrin, amino acid transport regulator): involved in, IEA; ISO

GO term: positive regulation of L-proline import across plasma membrane
Any process that activates or increases the frequency, rate or extent of L-proline import across plasma membrane.
Identifier: GO:1905737
Parent terms: is a positive regulation of proline import across plasma membrane; is a regulation of L-proline import across plasma membrane
Regulates: positively regulates L-proline import across plasma membrane
